Organism: Danio rerio
Source: ZFIN single-gene phenotypes, by affected structure or process
Aspect: biological process

Genes whose perturbation gives this phenotype (1):
- sbds (SBDS ribosome maturation factor): (disrupted) AB/TU + MO3-sbds ZDB-PUB-080327-7; (disrupted) AB/TU + MO2-sbds ZDB-PUB-080327-7; (disrupted) AB/TU + MO1-sbds ZDB-PUB-080327-7

Further genes annotated to more specific terms (8):
c3a.1 cftr clint1a duox lta4h nsmaf spint1a trim33

Phenotype: granulocyte migration
The movement of a granulocyte within or between different tissues and organs of the body.
Identifier: GO:0097530
Parent terms: is a myeloid leukocyte migration
Child terms with annotated genes: granulocyte chemotaxis (5); neutrophil migration (8)
